Marsili syndrome
Homo sapiens, Alliance of Genome Resources disease annotations

A syndrome that is characterized by a lowered ability to sense pain, to experience temperature, and to sweat and that has material basis in heterozygous mutation in the ZFHX2 gene on chromosome 14q11.

Identifier: DOID:0081075
Synonyms: Congenital Analgesia, Autosomal Dominant; Indifference to Pain, Congenital, Autosomal Dominant; INSENSITIVITY TO PAIN, CONGENITAL, AUTOSOMAL DOMINANT; MARSIS
Parent terms: is a hereditary sensory and autonomic neuropathy; is a autosomal dominant disease; is a Congenital Pain Insensitivity
Evidence codes: IAGP association of genotype and phenotype; IEA electronic annotation

Associated genes (1):
- ZFHX2 (zinc finger homeobox 2): implicated, IAGP | implicated via orthology, IEA based on Zfhx2 (Mmu)
